Aortic Aneurysm, Abdominal
Homo sapiens, Enrichr library DisGeNET

Set type: genes associated with a disease
Resource: https://www.disgenet.org

Genes (287):
AAA1, AAAS, ABCA1, ACE, ACE2, ADAM10, ADAM17, ADCY10P1, ADIPOQ, AGER, AGT, AGTR1, AHCY, AIM2, ALOX5, ALOX5AP, ANGPT2, ANGPTL2, ANKRD44, ANKRD44-IT1, ANXA2, APOA1, APOE, APP, AR,
BAK1, BGN, C3, CAD, CARD8, CASP1, CASP5, CBR1, CCL18, CCL2, CCN3, CCR2, CCR5, CD14, CD28, CD44, CD59, CD68, CD69, CD8A, CDKN2A, CDKN2B-AS1, CETP, CNN2, CNTN3,
COL1A2, COL3A1, CREBBP, CRP, CSF2, CST3, CTLA4, CTSB, CTSH, CTSK, CTSL, CTSS, CX3CL1, CX3CR1, CXCL12, CXCL8, CXCR2, CXCR4, CYP19A1, CYP2J2, CYSLTR1, DAB2IP, DCN, DHX40, DPP4,
DYM, EBI3, EEF1A2, EFNA5, EGR1, EHF, EHMT1, EIF4E, ELN, EP300, ERG, ESR1, ESR2, FBLN2, FBLN5, FBN1, FCER1A, FCGR2B, FCGR3A, FCGR3B, FCGRT, FOS, FOSB, FOXP3, GAA,
GAPDH, GCG, GLP1R, GZMB, HCST, HES1, HEY2, HIF1A, HLA-A, HLA-B, HLA-DOA, HLA-DQA1, HLA-DRB1, HLA-G, HP, HPGD, HPN, HPSE, HSPD1, HSPG2, ICAM1, ICAM2, IFNG, IGKC, IL10,
IL17A, IL18R1, IL1A, IL1B, IL1RN, IL23A, IL2RA, IL4, IL6, IL6R, ISG20, JUN, JUNB, JUND, KAT2B, KAT6A, KAT6B, KAT8, KLF4, KLHL35, KLK1, LCN2, LDLR, LEP, LGALS3,
LOX, LPA, LRP1, LRP5, LTA4H, LTB, LTB4R, LTBP4, LTC4S, MAPK3, MAPK8, MFAP4, MICE, MIF, MIR1260A, MIR146A, MIR15A, MIR195, MIR196B, MIR205, MIR21, MIR221, MIR29B1, MIR29B2, MIR30A,
MIR33A, MMP1, MMP10, MMP12, MMP13, MMP14, MMP2, MMP3, MMP8, MMP9, MNDA, MOK, MPRIP, MSC, MT-CO2, MTHFD1, MTHFR, MTRR, MYLK, NCF1, NKTR, NLRP3, NOS2, NOS3, NOTCH1,
NOTCH3, OPN1LW, P2RY12, PADI4, PAG1, PCBP4, PCIF1, PECAM1, PGR, PLA2G10, PLA2G7, PLAT, PLAU, PLG, POSTN, PPARA, PPARG, PPIA, PPP1R12A, PRDX1, PRDX2, PRF1, PROC, PTEN, PTGER4,
PTGES, PTGS2, PTK2B, PTPRC, PYCARD, RALBP1, RBM45, RECK, REN, RENBP, RETN, RIPK1, RIPK3, SELENOP, SELL, SERPINA1, SERPINA13P, SERPINA5, SERPINB2, SERPINE1, SLC25A37, SLC30A8, SOAT1, SOD2, SORT1,
SOX9, SPP1, SRD5A1, STAT1, STAT3, STAT5A, STAT5B, TAGLN, TDRD10, TGFB1, TGFB3, TGFBR1, TGFBR2, THBD, THBS1, THOP1, TIMP1, TIMP2, TIMP3, TIMP4, TIRAP, TLR4, TMSB4X, TNF, TNFRSF11B,
TP53, TPSD1, TYROBP, UQCRFS1, UTS2, UTS2R, VCAM1, VCAN, VEGFA, VPS51, XYLT1, ZGLP1
